HMGN1 (Homo sapiens): relations recorded in curated interaction databases

HMGN1 interacts with ACTR3B (BioGRID) [PMID 33961781]; ADAT3 (BioGRID) [PMID 33961781]; AKT3 (IntAct/BioGRID) [PMID 32707033]; ANK3 (IntAct/BioGRID) [PMID 30021884]; ANKK1 (IntAct/BioGRID) [PMID 32707033]; ANKRD49 (BioGRID) [PMID 33961781]; ANP32B (BioGRID) [PMID 24981860]; ANXA5 (BioGRID) [PMID 24981860]; APEX1 (BioGRID) [PMID 28986522]; ARAF (IntAct/BioGRID) [PMID 32707033]; ARHGAP21 (BioGRID) [PMID 32203420]; ARHGAP23 (BioGRID) [PMID 32203420]; ARHGAP35 (IntAct/BioGRID) [PMID 32203420]; ARHGAP36 (BioGRID) [PMID 32203420]; ARHGAP39 (BioGRID) [PMID 32203420]; ARHGEF16 (BioGRID) [PMID 32203420]; ARHGEF19 (IntAct/BioGRID) [PMID 32203420]; ARHGEF5 (BioGRID) [PMID 32203420]; ASXL2 (BioGRID) [PMID 36180891]; ASXL3 (BioGRID) [PMID 36180891]; ATG16L1 (BioGRID) [PMID 30196744]; ATP5IF1 (BioGRID) [PMID 24981860]; ATRIP (IntAct/BioGRID) [PMID 24981860]; BASP1 (BioGRID) [PMID 24981860]; BRAF (IntAct/BioGRID) [PMID 32707033].
HMGN1 interacts with BRD3 (BioGRID) [PMID 30554943]; BRD4 (BioGRID) [PMID 32416067]; CACNG2 (IntAct/BioGRID) [PMID 30021884]; CALM1 (BioGRID) [PMID 24981860]; CALM2 (BioGRID) [PMID 24981860]; CALM3 (BioGRID) [PMID 24981860]; CALR (BioGRID) [PMID 24981860]; CDC42 (BioGRID) [PMID 31478661]; CEP290 (IntAct/BioGRID) [PMID 26638075]; CHEK2 (IntAct/BioGRID) [PMID 25640309]; CIT (BioGRID) [PMID 31586073]; CTBP1 (BioGRID) [PMID 36688959]; CTNNB1 (BIND) [PMID 15304487]; DCDC2B (IntAct/BioGRID) [PMID 30021884]; DCPS (BioGRID) [PMID 29478914]; DDX39B (BioGRID) [PMID 24981860]; DENND4A (BIND) [PMID 14980218]; E2F4 (BIND) [PMID 15525513, 15782160]; ENG (IntAct/BioGRID) [PMID 31540324]; EP300 (BioGRID/HPRD) [PMID 10753971]; ERCC6 (BioGRID) [PMID 20541997]; ERCC8 (BioGRID) [PMID 16916636]; ESR1 (BIND) [PMID 15304487, 15345050, 16009131]; FAM216A (BioGRID) [PMID 33961781]; FANCD2 (BioGRID) [PMID 31180492].
HMGN1 interacts with FGD1 (BioGRID) [PMID 32203420]; FGD2 (BioGRID) [PMID 32203420]; FHIP1B (IntAct) [PMID 34882091]; FOXA1 (BIND/BioGRID) [PMID 16009131, 30572598]; G3BP1 (BioGRID) [PMID 26777405]; GATA4 (BioGRID) [PMID 35182466]; GSK3A (IntAct/BioGRID) [PMID 30824926]; H2AC12 (IntAct/BioGRID) [PMID 30021884]; H2AC21 (BioGRID) [PMID 24981860]; H2AC4 (IntAct/BioGRID) [PMID 30021884]; H2AC8 (IntAct/BioGRID) [PMID 30021884]; H2AX (BioGRID) [PMID 33961781]; H2BC10 (BioGRID) [PMID 34079125]; H2BC12L (IntAct/BioGRID) [PMID 30021884]; H2BC18 (IntAct/BioGRID) [PMID 30021884]; H2BC4 (BioGRID) [PMID 34079125]; H2BC5 (BioGRID) [PMID 24981860]; H2BC6 (BioGRID) [PMID 34079125]; H2BC7 (BioGRID) [PMID 34079125]; H2BC8 (BioGRID) [PMID 34079125]; H2BC9 (IntAct/BioGRID) [PMID 30021884]; H3-4 (BIND) [PMID 15680324]; H3-7 (BioGRID) [PMID 33961781]; H3C1 (BioGRID) [PMID 24981860]; H3C10 (BioGRID) [PMID 24981860].
HMGN1 interacts with H3C11 (BioGRID) [PMID 24981860]; H3C12 (BioGRID) [PMID 24981860]; H3C2 (BioGRID) [PMID 24981860]; H3C3 (BioGRID) [PMID 24981860]; H3C4 (BioGRID) [PMID 24981860]; H3C6 (BioGRID) [PMID 24981860]; H3C7 (BioGRID) [PMID 24981860]; H3C8 (BioGRID) [PMID 24981860]; H4C1 (BIND/BioGRID) [PMID 15345777, 30804502]; H4C11 (BIND/BioGRID) [PMID 15345777, 30804502]; H4C12 (BIND/BioGRID) [PMID 15345777, 30804502]; H4C13 (BIND/BioGRID) [PMID 15345777, 30804502]; H4C14 (BIND/BioGRID) [PMID 15345777, 30804502]; H4C15 (BIND/BioGRID) [PMID 15345777, 30804502]; H4C16 (BIND/BioGRID) [PMID 15345777, 30804502]; H4C2 (BIND/BioGRID) [PMID 15345777, 30804502]; H4C3 (BIND/BioGRID) [PMID 15345777, 30804502]; H4C4 (BIND/BioGRID) [PMID 15345777, 30804502]; H4C5 (BIND/BioGRID) [PMID 15345777, 30804502]; H4C6 (BIND/BioGRID) [PMID 15345777, 30804502]; H4C7 (BioGRID) [PMID 33961781]; H4C8 (BIND/BioGRID) [PMID 15345777, 30804502]; H4C9 (BIND/BioGRID) [PMID 15345777, 30804502]; HDGF (BioGRID) [PMID 21907836]; HDLBP (BioGRID) [PMID 36244648].
HMGN1 interacts with HEATR6 (BIND) [PMID 16009131]; HMGN2 (BioGRID/HPRD) [PMID 7563062, 24981860]; HPF1 (BioGRID) [PMID 28190768]; IPO7 (BioGRID) [PMID 33961781]; IRF2 (HPRD) [PMID 11025449]; KAT6A (BioGRID) [PMID 36180891]; KDM8 (IntAct/BioGRID) [PMID 24981860]; KIAA1549 (BioGRID) [PMID 32707033]; KIF20A (BioGRID) [PMID 31586073]; KLHL36 (BioGRID) [PMID 33961781]; LCP2 (IntAct/BioGRID) [PMID 30021884]; LIG4 (BioGRID) [PMID 22990118]; MACROH2A1 (BioGRID) [PMID 24981860]; MAGEA4 (IntAct/BioGRID) [PMID 30021884]; MAP2K5 (IntAct/BioGRID) [PMID 32707033]; MAP4K1 (IntAct/BioGRID) [PMID 32707033]; MAPT (IntAct) [PMID 35063084]; MARCKS (BioGRID) [PMID 24981860]; MDM2 (BioGRID) [PMID 24124579, 33961781]; MED1 (BIND) [PMID 15989967]; MED11 (BIND) [PMID 15989967]; MED19 (BIND) [PMID 15989967]; MED21 (BIND) [PMID 15989967]; MED25 (BIND) [PMID 15989967]; MIF (BioGRID) [PMID 24981860].
HMGN1 interacts with MILR1 (BioGRID) [PMID 33961781]; MND1 (BioGRID) [PMID 33961781]; MSX2 (BioGRID) [PMID 35356984]; MYH6 (IntAct/BioGRID) [PMID 26496610]; NEDD4 (IntAct/BioGRID) [PMID 24981860]; NEK4 (IntAct/BioGRID) [PMID 25798074]; NFE2 (IntAct/BioGRID) [PMID 20211142]; NGB (BioGRID) [PMID 31405213]; OBSCN (IntAct/BioGRID) [PMID 32707033]; PADI4 (BIND) [PMID 15345777]; PAK4 (IntAct) [PMID 29100370]; PARK7 (BioGRID) [PMID 24981860]; PARP1 (BioGRID) [PMID 28190768]; PARP2 (BioGRID) [PMID 33961781]; PCNA (BioGRID) [PMID 35831314]; PDIA3 (BioGRID) [PMID 24981860]; PDIA4 (BioGRID) [PMID 24981860]; PDK1 (IntAct/BioGRID) [PMID 26496610, 32707033]; PEBP1 (BioGRID) [PMID 24981860]; PFN1 (BioGRID) [PMID 24981860]; PGAM1 (BioGRID) [PMID 24981860]; PGK1 (BioGRID) [PMID 24981860]; PLAGL2 (IntAct/BioGRID) [PMID 30021884]; PLS1 (BioGRID) [PMID 35831314]; PMAIP1 (BioGRID) [PMID 32913203].
HMGN1 interacts with PNPT1 (BioGRID) [PMID 35831314]; POLR2A (BIND/BioGRID) [PMID 15899964, 16009131, 16916636]; PPIB (BioGRID) [PMID 24981860]; PPIP5K1 (BioGRID) [PMID 22939629]; PPP1CC (BioGRID) [PMID 23080069]; PRC1 (BioGRID) [PMID 31586073]; PRKACA (HPRD) [PMID 11438671]; PRKACG (IntAct/BioGRID) [PMID 11438671, 32707033]; PRKCA (BioGRID/HPRD) [PMID 11438671]; PSIP1 (BioGRID) [PMID 24981860]; PTMS (BioGRID) [PMID 24981860]; RAB11FIP5 (IntAct/BioGRID) [PMID 30021884]; RAF1 (BioGRID) [PMID 36244648]; RALBP1 (BioGRID) [PMID 32203420]; RBL2 (BIND) [PMID 15525513]; REST (BioGRID) [PMID 27976729]; RIPK4 (IntAct/BioGRID) [PMID 32707033]; RPS6KA3 (BioGRID/HPRD) [PMID 11438671]; RPS6KA4 (HPRD) [PMID 11438671]; RPS6KA5 (HPRD) [PMID 12773393]; RPS6KA6 (IntAct/BioGRID) [PMID 32707033]; RSF1 (BioGRID) [PMID 33961781]; SLAIN2 (BioGRID) [PMID 33961781]; SLC38A3 (IntAct/BioGRID) [PMID 21988832]; SMARCB1 (IntAct) [PMID 30108113].
HMGN1 interacts with SOD1 (BioGRID) [PMID 24981860]; SP1 (BIND) [PMID 14980218]; SPICE1 (IntAct/BioGRID) [PMID 26638075]; SPP1 (BioGRID) [PMID 22779921]; STBD1 (BioGRID) [PMID 33961781]; STMN1 (BioGRID) [PMID 24981860]; SUGP2 (IntAct/BioGRID) [PMID 30021884]; SUMO2 (BioGRID) [PMID 24981860]; TAF1 (BIND) [PMID 15899964]; TERF2 (IntAct/BioGRID) [PMID 21044950]; TKT (BioGRID) [PMID 24981860]; TOP3B (IntAct/BioGRID) [PMID 24981860]; TP53 (BIND) [PMID 14980218]; TRIM24 (IntAct/BioGRID) [PMID 24981860]; TRIM67 (BioGRID) [PMID 36215168]; TRPV5 (BioGRID) [PMID 26186194]; XPC (BioGRID) [PMID 33961781]; YWHAZ (BioGRID/HPRD) [PMID 12215538]; ZC3H18 (BioGRID) [PMID 29298432]; ZNF653 (IntAct/BioGRID) [PMID 30021884]; ZRANB1 (BioGRID) [PMID 35944360].